extracellularly glutamate-gated chloride channel activity
Macaca mulatta, Gene Ontology annotations

Enables the transmembrane transfer of a chloride ion by a channel that opens when glutamate is bound by the channel complex or one of its constituent parts on the extracellular side of the plasma membrane.

Identifier: GO:0008068
Synonyms: extracellular-glutamate-gated chloride channel activity
Parent terms: is a extracellularly glutamate-gated ion channel activity; is a chloride channel activity; is a ligand-gated monoatomic anion channel activity
Aspect: molecular function
Evidence codes: IEA electronic annotation

Genes annotated directly (1):
- SLC17A7 (solute carrier family 17 member 7): enables, IEA
